detection of tumor cell
Mus musculus, Gene Ontology annotations

The series of events in which a stimulus from a tumor cell is received and converted into a molecular signal.

Identifier: GO:0002355
Parent terms: is a response to tumor cell; is a detection of biotic stimulus
Aspect: biological process
Evidence codes: IBA biological aspect of ancestor; IDA direct assay; IEA electronic annotation; ISO sequence orthology; ISS sequence or structural similarity

Genes annotated directly (1):
- Crtam (cytotoxic and regulatory T cell molecule): involved in, IDA PMID:15811952; IBA; IEA; ISO; 1 more
